Compound: Nutlin-3
Species: Homo sapiens
Database: DSigDB
Evidence: PubChem bioassay activity

Targets (1):
- VDR (vitamin D receptor): Potency 50.1187 uM
